beta-carotene catabolic process
Arabidopsis thaliana, Gene Ontology annotations

The chemical reactions and pathways resulting in the breakdown of beta-carotene.

Identifier: GO:1901811
Synonyms: beta-carotene breakdown; beta-carotene catabolism; beta-carotene degradation
Parent terms: is a carotenoid catabolic process; is a carotene catabolic process; is a beta-carotene metabolic process
Aspect: biological process
Evidence codes: IMP mutant phenotype

Genes annotated directly (1):
- NCED4 (nine-cis-epoxycarotenoid dioxygenase 4): involved in, IMP PMID:24368792
